Gene list: PMC7825356-8844261.f3.docx-47-KLF12 KLF12
Species: Homo sapiens
Database: Enrichr library Rummagene transcription factors
Study: PMC7825356
Set type: gene sets mined from supplementary tables of open-access papers
Resource: https://rummagene.com/

Genes (51):
- ADGRG5 (adhesion G protein-coupled receptor G5)
- ALG1 (ALG1 chitobiosyldiphosphodolichol beta-mannosyltransferase)
- ALG1L2 (ALG1 chitobiosyldiphosphodolichol beta-mannosyltransferase like 2)
- ANP32A (acidic nuclear phosphoprotein 32 family member A)
- ANP32CP (acidic nuclear phosphoprotein 32 family member C, pseudogene)
- APPBP2 (amyloid beta precursor protein binding protein 2)
- ARF1 (ARF GTPase 1)
- BCL2 (BCL2 apoptosis regulator)
- CECR2 (CECR2 histone acetyl-lysine reader)
- ESPNL (espin like)
- FZD3 (frizzled class receptor 3)
- GOLM1 (golgi membrane protein 1)
- GPD1 (glycerol-3-phosphate dehydrogenase 1)
- H2AC12 (H2A clustered histone 12)
- HELZ2 (helicase with zinc finger 2)
- LYSET (lysosomal enzyme trafficking factor)
- MALL (mal, T cell differentiation protein like)
- MARCHF5 (membrane associated ring-CH-type finger 5)
- NPY4R (neuropeptide Y receptor Y4)
- NPY4R2 (neuropeptide Y receptor Y4-2)
- NUP62 (nucleoporin 62)
- NYAP2 (neuronal tyrosine-phosphorylated phosphoinositide-3-kinase adaptor 2)
- PADI2 (peptidyl arginine deiminase 2)
- PHF2 (PHD finger protein 2)
- POLR2F (RNA polymerase II, I and III subunit F)
- PPCDC (phosphopantothenoylcysteine decarboxylase)
- PREX2 (phosphatidylinositol-3,4,5-trisphosphate dependent Rac exchange factor 2)
- PRSS21 (serine protease 21)
- PSMD8 (proteasome 26S subunit, non-ATPase 8)
- PTGDR2 (prostaglandin D2 receptor 2)
- PTGES (prostaglandin E synthase)
- RAB11FIP4 (RAB11 family interacting protein 4)
- RAB32 (RAB32, member RAS oncogene family)
- RND2 (Rho family GTPase 2)
- RTL6 (retrotransposon Gag like 6)
- RWDD1 (RWD domain containing 1)
- SLC25A42 (solute carrier family 25 member 42)
- SLC35B1 (solute carrier family 35 member B1)
- SLC35D3 (solute carrier family 35 member D3)
- SLCO1A2 (solute carrier organic anion transporter family member 1A2)
- STOML1 (stomatin like 1)
- SULT1C3 (sulfotransferase family 1C member 3)
- SULT1C4 (sulfotransferase family 1C member 4)
- TBC1D13 (TBC1 domain family member 13)
- TEX261 (testis expressed 261)
- TKTL2 (transketolase like 2)
- TTBK2 (tau tubulin kinase 2)
- USP42 (ubiquitin specific peptidase 42)
- VAT1L (vesicle amine transport 1 like)
- ZBTB4 (zinc finger and BTB domain containing 4)
- ZC3H13 (zinc finger CCCH-type containing 13)
